microRNA: rno-miR-31a-3p
Species: Rattus norvegicus
Database: miRDB v6.0
Method: targets predicted by MirTarget, scored from 50 to 100; a score above 80 is most likely real

Predicted targets, score 80 to 90 (19):
- C3ar1 (complement C3a receptor 1)
- Card6 (caspase recruitment domain family, member 6)
- Cldn16 (claudin 16)
- Dpt (dermatopontin)
- Frs2 (fibroblast growth factor receptor substrate 2)
- Gabbr2 (gamma-aminobutyric acid type B receptor subunit 2)
- Hoxd1 (homeo box D1)
- Mettl26 (methyltransferase like 26)
- Nedd4l (NEDD4 like E3 ubiquitin protein ligase)
- Nlrp10 (NLR family, pyrin domain containing 10)
- Pde7a (phosphodiesterase 7A)
- Rai14 (retinoic acid induced 14)
- Rell1 (RELT-like 1)
- Scd (stearoyl-CoA desaturase)
- Sipa1l2 (signal-induced proliferation-associated 1 like 2)
- Slc7a11 (solute carrier family 7 member 11)
- Thbd (thrombomodulin)
- Trafd1 (TRAF type zinc finger domain containing 1)
- Zc3h6 (zinc finger CCCH type containing 6)

Predicted targets, score 90 to 100 (10):
- Aldoart2 (aldolase 1 A, retrogene 2)
- Ccnb1 (cyclin B1)
- Dpysl5 (dihydropyrimidinase-like 5)
- Dync2h1 (dynein cytoplasmic 2 heavy chain 1)
- Ehbp1 (EH domain binding protein 1)
- Eloc (elongin C)
- Fbxl3 (F-box and leucine-rich repeat protein 3)
- Lrrc42 (leucine rich repeat containing 42)
- Plekhb2 (pleckstrin homology domain containing B2)
- Usp9x (ubiquitin specific peptidase 9, X-linked)
